Organism: Homo sapiens
Source: Harmonizome dataset GeneSigDB Published Gene Signatures
Set type: PubMedID
Association: gene-PubMedID associations by PubMedID of publication reporting gene signature
Measurement: association by data aggregation

Genes (68):
PCDH7, DUSP8, ATP1B1, GRM5, FGF9, PPP3CA, SYT1, NCAN, PCP4, NHLH2, SCRG1, KIT, SH3GL3, CELF3, DPYSL3, SUSD5, FLRT2, DLG4, CDH18, SEMA3E, GNPTAB, GAS7, CACNA1A, RELN, GABRA6,
SLC12A5, GRM1, TAGLN3, KCNK1, ALCAM, GRM3, DCLK1, SH3GL2, KCNK3, RAPGEF5, GABRG2, KCNC1, PAX6, AEBP1, PTPRE, ACAN, ANOS1, BDNF, TSPAN5, PTPRR, SEMA5A, NEUROD2, GRIA3, ADARB1, KCNQ2,
PTPRC, ASCL1, CHL1, GNAO1, L1CAM, CDH13, KCNJ12, NEUROD1, PPP1R17, NPTX1, COL9A1, DUSP6, ITGB2, KCNN2, CBLN1, BSN, HEY2, PTPRZ1

Gene list: 15665281-Table2
Study: PMID:15665281
Link: http://genesigdb.org/genesigdb/signaturedetail.jsp?signatureId=15665281-Table2
